white sponge nevus
Mus musculus, Alliance of Genome Resources disease annotations

A skin disease characterized by a defect in the normal process of keratinization of the mucosa.

Identifier: DOID:0050448
Synonyms: hereditary mucosal leukokeratoses; hereditary mucosal leukokeratosis; white sponge nevus of Cannon
Parent terms: is a Genetic Skin Diseases
Child terms with annotated genes: white sponge nevus 1 (1); white sponge nevus 2 (1)
Evidence codes: TAS traceable author statement

Associated genes (2):
- Krt13 (keratin 13): implicated, TAS (Krt13<em1Hcha>) PMID:32758484
- Krt4 (keratin 4): implicated, TAS (Krt4<Bcc1>) PMID:16858417
